Organism: Mus musculus
Source: Alliance of Genome Resources disease annotations
Evidence codes: IEA electronic annotation

Associated genes (1):
- Serping1 (serine (or cysteine) peptidase inhibitor, clade G, member 1): implicated via orthology, IEA based on SERPING1 (Hsa)

Disease: hereditary angioedema 1
A hereditrary angioedema characterized by episodic local subcutaneous edema and submucosal edema involving the upper respiratory and gastrointestinal tracts and that has material basis in heterozygous mutation in the C1 inhibitor gene (C1NH, SERPING1) on chromosome 11q.12.1.
Identifier: DOID:0080939
Synonyms: deficiency of C1 esterase inhibitor; HAE1; hereditary angioedema, autosomal recessive; hereditary angioedema type 1; hereditary angioedema type I; HEREDITARY ANGIOEDEMA WITH C1INH DEFICIENCY
Parent terms: is a autosomal recessive disease; is a C1 inhibitor deficiency; is a hereditary angioedema
